Organism: Homo sapiens
Source: Gene Ontology annotations
Aspect: molecular function
Evidence codes: IEA electronic annotation; ISS sequence or structural similarity; TAS traceable author statement

Genes annotated directly (1):
- DHRS7B (dehydrogenase/reductase 7B): enables, TAS; IEA; ISS

GO term: acylglycerone-phosphate reductase (NADP+) activity
Catalysis of the reaction: 1-hexadecanoyl-sn-glycero-3-phosphate + NADP+ = 1-hexadecanoylglycerone 3-phosphate + H+ + NADPH.
Identifier: GO:0000140
Synonyms: 1-acyldihydroxyacetone-phosphate reductase activity
Parent terms: is a oxidoreductase activity, acting on the CH-OH group of donors, NAD or NADP as acceptor
